Las1 complex
Aspergillus nidulans FGSC A4, Gene Ontology annotations

A four subunit complex, that comprises all the necessary RNA processing enzymes (endonuclease, polynucleotide kinase, and exonuclease) to mediate 'cistronic rRNA transcript ITS2 (internal transcribed spacer) cleavage' (GO:0000448).

Identifier: GO:0090730
Parent terms: is a endoribonuclease complex; is a protein kinase complex; is a exoribonuclease complex; part of cytosol
Aspect: cellular component
Evidence codes: IEA electronic annotation

Genes annotated directly (2):
- ANIA_06822 (rRNA-processing protein LAS1): part of, IEA
- rai1: part of, IEA
